CCT4
Homo sapiens, Enrichr library BioPlex 2017

Set type: proteins that physically interact with the named protein or belong to its complex
Resource: http://bioplex.hms.harvard.edu/

Genes (42):
ACTBL2 ACTR3 ACTR3B ASTN2 BUB3 CCT3 CCT7 CDK11A DCAF10 DCAF11 DCAF7 DCAF8 DNAI2 DYNC2I2 FBXW4 GANAB GATD1 GNB2 HCFC2 HDAC1 HDAC11 KDM4B KLHDC8A KLHL33 ODF1
PEX7 PNPLA5 POC1A POC1B RAP2C SEC31B TBL1Y THOC3 TTLL3 TUBA1B TUBG2 WDR37 WDR5B WDR77 WDR83 WDR86 WDTC1
